baicalein
Homo sapiens, DSigDB

Evidence: ChEMBL activity

Targets (22):
- ALDH1A1 (aldehyde dehydrogenase 1 family member A1): Potency 14988.9 nM
- ALOX15 (arachidonate 15-lipoxygenase): Potency 1995.3 nM
- APEX1 (apurinic/apyrimidinic endodeoxyribonuclease 1): Potency 631.0 nM
- BLM (BLM RecQ like helicase): Potency 15848.9 nM
- CYP1A2 (cytochrome P450 family 1 subfamily A member 2): AC50 501.19 nM
- CYP2C19 (cytochrome P450 family 2 subfamily C member 19): Potency 5011.9 nM
- CYP2C9 (cytochrome P450 family 2 subfamily C member 9): Potency 5011.9 nM
- CYP2D6 (cytochrome P450 family 2 subfamily D member 6 (gene/pseudogene)): Potency 31622.8 nM
- CYP3A4 (cytochrome P450 family 3 subfamily A member 4): Potency 31622.8 nM; AC50 31622.8 nM
- EGLN1 (egl-9 family hypoxia inducible factor 1)
- GPR35 (G protein-coupled receptor 35)
- HIF1AN (hypoxia inducible factor 1 subunit alpha inhibitor)
- HPGD (15-hydroxyprostaglandin dehydrogenase): Potency 3162.3 nM; Potency 28183.8 nM; Potency 7943.3 nM
- HSD17B10 (hydroxysteroid 17-beta dehydrogenase 10): Potency 2511.9 nM; Potency 3981.1 nM; Potency 1995.3 nM
- KDM4E (lysine demethylase 4E): Potency 12589.3 nM; Potency 891.3 nM; Potency 7079.5 nM
- L3MBTL1 (L3MBTL histone methyl-lysine binding protein 1): Potency 15848.9 nM
- MAPT (microtubule associated protein tau): Potency 7943.3 nM; Potency 28183.8 nM; Potency 25118.9 nM; Potency 10000.0 nM
- MGAM (maltase-glucoamylase)
- NR3C1 (nuclear receptor subfamily 3 group C member 1)
- RECQL (RecQ like helicase): Potency 5011.9 nM; Potency 28183.8 nM; Potency 15848.9 nM
- THRB (thyroid hormone receptor beta): Potency 44668.4 nM
- TP53 (tumor protein p53): Potency 631.0 nM
